Organism: Rattus norvegicus
Source: Rat Genome Database disease ontology annotations
Evidence codes: IDA direct assay; IEP expression pattern; IMP mutant phenotype; ISO sequence orthology; ISS sequence or structural similarity

Genes annotated directly (390):
- Abca4: ISO from ClinVar PMID:10413692
- Abcb4: ISO from ClinVar PMID:17726488
- Abcc6 (ATP binding cassette subfamily C member 6): ISO from ClinVar PMID:10811882
- Acads: ISO from ClinVar PMID:25741868
- Ace2: ISO from CTD PMID:26767952
- Adamts2: ISO from ClinVar PMID:28492532
- Adcy5: ISO from ClinVar PMID:11310626
- Adora2a: ISO from CTD PMID:12825092
- Adra2a: IMP PMID:21669254
- Aebp1: ISO from ClinVar PMID:28492532
- Agl: ISO from ClinVar PMID:12442284
- Agrn: ISO from ClinVar PMID:25741868
- Ahi1 (Abelson helper integration site 1): ISO from ClinVar PMID:25741868
- Aire: ISO from ClinVar PMID:25741868
- Alk (ALK receptor tyrosine kinase): ISO from ClinVar PMID:28492532
- Alms1: ISO from ClinVar PMID:25741868
- Alpl: ISO from ClinVar PMID:10679946
- Ank2: ISO from ClinVar PMID:23861362
- Ankrd11: ISO from ClinVar PMID:25741868
- Ankrd26: ISO from ClinVar PMID:28492532
- Ankzf1: ISO from ClinVar PMID:28492532
- Apc: ISO from ClinVar PMID:10713886
- Apoe: ISO from CTD PMID:32057829
- App: ISO from CTD PMID:19664757
- Arc (activity-regulated cytoskeleton-associated protein): ameliorates, IEP PMID:21182574; IEP PMID:24103311; IEP PMID:25814047; 1 more
- Arhgef9: ISO from ClinVar PMID:28492532
- Arsl: ISO from ClinVar PMID:17576681
- Atm (ATM serine/threonine kinase): ISO from ClinVar PMID:15054841
- Atp2a1: ISO from ClinVar PMID:28492532
- Atp7b: ISO from ClinVar PMID:18373411
- Avp: IDA PMID:31386210
- Avpr1b: treatment, IMP PMID:24654684; ISO PMID:21956463
- B4galt7: ISO from ClinVar PMID:28492532
- Bard1: ISO from ClinVar PMID:25741868
- Bche: ISO from ClinVar PMID:10446378
- Bdnf: ameliorates, IEP PMID:18322102; IEP PMID:24103311; IEP PMID:25814047 | treatment, IEP PMID:25283985
- Bicd2: ISO from ClinVar PMID:28492532
- Blm: ISO from ClinVar PMID:25741868
- Braf: ISO from ClinVar PMID:16439621
- Brat1: ISO from ClinVar PMID:26467025
- Brca1: ISO from ClinVar PMID:28492532
- Brca2: ISO from ClinVar PMID:10882858
- Brip1: ISO from ClinVar PMID:16280053
- Cacna1a (calcium voltage-gated channel subunit alpha1 A): ISO from ClinVar PMID:28492532
- Cacna1c: ISO from CTD PMID:28696432
- Cacna1g: ISO from ClinVar PMID:25741868
- Cacna1h: ISO from ClinVar PMID:15048902
- Capn3: ISO from ClinVar PMID:14981715
- Cartpt: ISO from CTD PMID:12600694
- Ccdc78: ISO from ClinVar PMID:28492532
- Ccdc88c: ISO from ClinVar PMID:18414213
- Ccr2: ISO PMID:24907405
- Cd8a: ISO from ClinVar PMID:28492532
- Cdh1 (cadherin 1): ISO from ClinVar PMID:20921021
- Cdh23 (cadherin-related 23): ISO from ClinVar PMID:28492532
- Cdk13: ISO from ClinVar PMID:25741868
- Cebpa: ISO from ClinVar PMID:14726504
- Cftr: ISO from ClinVar PMID:11186891
- Champ1: ISO from ClinVar PMID:23020937
- Chd2: ISO from ClinVar PMID:25384982
- Chd5: ISO from ClinVar PMID:25741868
- Chd8: ISO from ClinVar; ISO from CTD PMID:35365720
- Chek2: ISO from ClinVar PMID:10617473
- Chit1: ISO from ClinVar PMID:25741868
- Chrna5: ISO from CTD PMID:19220484
- Chrnb2: ISO from CTD PMID:23419392
- Clcn1: ISO from ClinVar PMID:10737121
- Clcn3: ISO from ClinVar PMID:25741868
- Cnot1: ISO from ClinVar PMID:25741868
- Cnr1: ISO from CTD PMID:15081793
- Coasy: ISO from ClinVar PMID:25741868
- Col11a1: ISO from ClinVar PMID:28492532
- Col12a1: ISO from ClinVar PMID:25741868
- Col1a1: ISO from ClinVar PMID:11113887
- Col1a2: ISO from ClinVar PMID:12362985
- Col2a1: ISO from ClinVar PMID:17078022
- Col3a1: ISO from ClinVar PMID:17576681
- Col4a1: ISO from ClinVar PMID:17078022
- Col5a1: ISO from ClinVar PMID:25741868
- Col9a1: ISO from ClinVar PMID:28492532
- Col9a3: ISO from ClinVar PMID:25741868
- Coro1a: ISO from ClinVar PMID:28492532
- Cp: ISO from ClinVar PMID:16629161
- Cps1: ISO from ClinVar PMID:21120950
- Cpt2: ISO from ClinVar PMID:10090476
- Cr2: ISO from ClinVar PMID:28492532
- Crat: ISO from ClinVar PMID:28492532
- Creb1: treatment, IEP PMID:18322102; ISO PMID:32014377
- Crh (corticotropin releasing hormone): ISO from CTD PMID:11440811
- Crhbp: ISO PMID:18974851 | susceptibility, ISO PMID:27845775
- Crhr1 (corticotropin releasing hormone receptor 1): ISO from CTD PMID:22231481
- Crhr2: ISO from CTD PMID:10742108
- Crp: ISO PMID:18603621; ISO from CTD PMID:20194079
- Csgalnact1: ISO from ClinVar PMID:28492532
- Csnk2a1: ISO from ClinVar PMID:27048600
- Ctnnd2: susceptibility, ISO PMID:24256404
- Cyc1: ISO from ClinVar PMID:28492532
- Cyp21a1: ISO from ClinVar PMID:12213891
- Cyp3a2: IMP PMID:17376576
- Dctn1: ISO from ClinVar PMID:28492532
- Ddx3x: ISO from ClinVar PMID:25741868
- Deaf1 (DEAF1 transcription factor): ISO from ClinVar PMID:28492532
- Def6: ISO from ClinVar PMID:28492532
- Dicer1 (dicer 1 ribonuclease III): ISO from ClinVar PMID:25741868
- Disc1: ISO from CTD PMID:29643356
- Dixdc1: ISO from CTD PMID:27752079
- Dmd: ISO from ClinVar PMID:25741868
- Dnajb6: ISO from ClinVar PMID:25741868
- Dnmt1: ISO from CTD PMID:23791455; ISO from ClinVar PMID:28492532
- Dnmt3a: ISO from ClinVar PMID:28492532
- Dnmt3b: IEP PMID:23529784
- Dock7: ISO from ClinVar PMID:17576681
- Dpf2: ISO from ClinVar PMID:25741868
- Drd2: ISO from CTD PMID:18305461; ISO PMID:9513185
- Drp2: ISO from ClinVar PMID:25741868
- Dscaml1: ISO from ClinVar PMID:28492532
- Dsp: ISO from ClinVar PMID:25741868
- Duox2: ISO from ClinVar PMID:25741868
- Dyrk1a: ISO from ClinVar PMID:25741868
- Dysf (dysferlin): ISO from ClinVar PMID:17698709
- Efemp1: ISO from ClinVar PMID:25741868
- Elk1: ameliorates, IEP PMID:18322102
- Eln: ISO from ClinVar PMID:10942104
- Eomes (eomesodermin): ISO from CTD PMID:26415720
- Ep300: ISO from ClinVar PMID:25741868
- Erbin: ISO from ClinVar PMID:28492532
- Esr2: treatment, IDA PMID:24015243; IDA PMID:24631553
- Etfdh: ISO from ClinVar PMID:16510302
- Faslg: ISO from ClinVar PMID:28492532
- Fat1: ISO from ClinVar PMID:28492532
- Fbn1: ISO from ClinVar PMID:10486319
- Fbn2: ISO from ClinVar PMID:17576681
- Fhl1: ISO from ClinVar PMID:25246303
- Fig4: ISO from ClinVar PMID:28492532
- Flna: ISO from ClinVar PMID:25741868
- Flvcr1: ISO from ClinVar PMID:21070897
- Fmr1: ISO from CTD PMID:28616095
- Fntb (farnesyltransferase, CAAX box, subunit beta): ISO PMID:35642741
- Fos: ISO from CTD PMID:16488545
- Gaa (alpha glucosidase): ISO from ClinVar PMID:11071489
- Gabra1: ISO from ClinVar PMID:28492532
- Gabra2: ISO from CTD PMID:18313124
- Gabrb2: ISO from ClinVar PMID:25741868
- Gad1: IEP PMID:28986280 | susceptibility, ISO PMID:22328461
- Gck: ISO from ClinVar PMID:27269892
- Gdnf: ISO PMID:24324616
- Ggcx: ISO from ClinVar PMID:18800149
- Gins1: ISO from ClinVar PMID:28492532
- Gjb2: ISO from ClinVar PMID:10376574
- Gk: ISO from ClinVar PMID:25741868
- Glo1: ISO from CTD PMID:22113448
- Gnb1: ISO from CTD PMID:22113448
- Gphn (gephyrin): ISO from ClinVar PMID:28492532
- Grm8: ISO from CTD PMID:17434465
- Gucy2e: ISO from ClinVar PMID:10951519
- H1f4: ISO from ClinVar PMID:23945933
- Hbb-b1: ISO from ClinVar PMID:11830454
- Hcn1: IMP PMID:22884333
- Hcn4: ISO from ClinVar PMID:25741868
- Hdac2: IEP PMID:25814047; IMP PMID:23485013
- Hexa: ISO from ClinVar PMID:12108829
- Hivep2: ISO from ClinVar PMID:12527760
- Hmbs: ISO from ClinVar PMID:25741868
- Homer1: IMP PMID:15691715
- Htr1a: IEP PMID:32007493; ISO PMID:21512427; ISS from MouseDO
- Htr1b: IDA PMID:12040062
- Htr2c: IDA PMID:17074317
- Htr7: IMP PMID:16828124; ISO PMID:16828124; ISO from CTD PMID:21859099
- Ift74 (intraflagellar transport 74): ISO from ClinVar PMID:25741868
- Ighmbp2: ISO from ClinVar PMID:28492532
- Il23r: ISO from ClinVar PMID:28492532
- Irf2bp2: ISO from ClinVar PMID:28492532
- Itgam: ISO from ClinVar PMID:25741868
- Jmjd1c: ISO from ClinVar PMID:28492532
- Kat6a (lysine acetyltransferase 6A): ISO from ClinVar PMID:25741868
- Kbtbd13: ISO from ClinVar PMID:28492532
- Kcnb1: ISO from ClinVar PMID:25741868
- Kcnh2: ISO from ClinVar PMID:10973849
- Kcnq2: ISO from ClinVar PMID:25741868
- Kcnq3 (potassium voltage-gated channel subfamily Q member 3): ISO from ClinVar PMID:28492532
- Kcnt1: ISO from ClinVar PMID:25741868
- Kctd7: ISO from ClinVar PMID:28492532
- Kdm5c: ISO from ClinVar PMID:19826449
- Klf7: ISO from ClinVar PMID:17434132
- Klhl40: ISO from ClinVar PMID:25741868
- Kmt2a: ISO from ClinVar PMID:25741868
- Kmt2e: ISO from ClinVar PMID:25741868
- Kras: ISO from ClinVar PMID:20147967
- L1cam: IEP PMID:19746433
- Lama1: ISO from ClinVar PMID:25741868
- Lrp6: ISO from ClinVar PMID:28492532
- Lrsam1: ISO from ClinVar PMID:25741868
- Ltbp2 (latent transforming growth factor beta binding protein 2): ISO from ClinVar PMID:28492532
- Ltbp4: ISO from ClinVar PMID:25741868
- Lyn: ISO from ClinVar PMID:28492532
- Lzts1: ISO from ClinVar PMID:28492532
- Magi2: ISO from CTD PMID:25653350
- Man1b1: ISO from ClinVar PMID:24566669
- Man2b1: ISO from ClinVar PMID:28492532
- Manea: susceptibility, ISO PMID:24473444
- Map2k2 (mitogen activated protein kinase kinase 2): ISO from ClinVar PMID:24033266
- Mapt: ISO from CTD PMID:29860433
- Mark2: ISO from ClinVar PMID:25741868
- Mars1: ISO from ClinVar PMID:24103465
- Mast3: ISO from ClinVar PMID:25741868
- Max (MYC associated transcriptional regulator X): ISO from ClinVar PMID:25741868
- Mbd5 (methyl-CpG binding domain protein 5): ISO from ClinVar PMID:25741868
- Mc4r: IEP PMID:28575455
- Mcph1: ISO from ClinVar PMID:28492532
- Mdk: ISO from CTD PMID:19217924
- Mecp2: ISO from CTD PMID:22231481
- Med12: ISO from ClinVar PMID:25741868
- Med13: ISO from ClinVar PMID:25741868
- Med25: ISO from ClinVar PMID:25527630
- Mfap5: ISO from ClinVar PMID:28492532
- Mfn2: ISO from ClinVar PMID:28492532
- Mgme1: ISO from ClinVar PMID:25058219
- Mif: ISO from CTD PMID:20177408
- Mir34a: ISO from CTD PMID:27424985
- Mitf: ISO from ClinVar PMID:25741868
- Mlh1: ISO from ClinVar PMID:25741868
- Mme: ISO from ClinVar PMID:25741868
- Mogs (mannosyl-oligosaccharide glucosidase): ISO from ClinVar PMID:25741868
- Mpdz: ISO from ClinVar PMID:28492532
- Mpo: ISO from ClinVar PMID:15108282
- Mpv17: ISO from ClinVar PMID:23714749
- Mpz: ISO from ClinVar PMID:12805115
- Mrpl3: ISO from ClinVar PMID:28492532
- Mrpl44: ISO from ClinVar PMID:28492532
- Mrtfa: ISO from ClinVar PMID:28492532
- Mrtfb: ISO from ClinVar PMID:25741868
- Msh2: ISO from ClinVar PMID:25741868
- Msh3: ISO from ClinVar PMID:25741868
- Msh6: ISO from ClinVar PMID:17531815
- Msl3: ISO from ClinVar PMID:25741868
- mt-Atp6: ISO from ClinVar PMID:25741868
- mt-Co1: ISO from ClinVar PMID:15647368
- Mutyh: ISO from ClinVar PMID:11818965
- Mvk: ISO from ClinVar PMID:10369261
- Myh11: ISO from ClinVar PMID:25741868
- Myh6: ISO from ClinVar PMID:28492532
- Myh7: ISO from ClinVar PMID:12820698
- Mylk: ISO from ClinVar PMID:25741868
- Myo1e: ISO from ClinVar PMID:28492532
- Nadk2: ISO from ClinVar PMID:28492532
- Nalcn (sodium leak channel, non-selective): ISO from ClinVar PMID:28492532
- Ncor1: IMP PMID:20051490
- Ndufaf7: ISO from ClinVar PMID:25741868
- Neb: ISO from ClinVar PMID:25741868
- Nedd4l: ISO from ClinVar PMID:25741868
- Nefh: ISO from ClinVar PMID:17576681
- Nexmif: ISO from ClinVar PMID:25741868
- Nf1: ISO from ClinVar PMID:10678181
- Nipbl: ISO from ClinVar PMID:25741868
- Nlrp3: ISO from ClinVar PMID:11687797
- Nod2: ISO from ClinVar PMID:11385576
- Nono: ISO from ClinVar PMID:25741868
- Notch1: ISO from ClinVar PMID:18593716
- Notch3: ISO from ClinVar PMID:11102981
- Npr2: ISO from ClinVar PMID:28492532
- Nps: ISO from CTD PMID:19339610
- Npy: ISO from CTD PMID:11440811 | susceptibility, ISO PMID:22328461
- Npy1r: ISO from CTD PMID:11440811 | treatment, IDA PMID:21803058
- Npy2r: IEP PMID:21195134; IMP PMID:23639035
- Nrxn1: ISO from ClinVar PMID:25741868
- Nthl1: ISO from ClinVar PMID:25741868
- Ntrk1: ISO from ClinVar PMID:25741868
- Ntrk2: ameliorates, IEP PMID:18322102 | onset, ISO PMID:32895785
- Oprm1: treatment, ISO PMID:32014377
- Oxt: ISO from CTD PMID:19228979
- Oxtr: ISO PMID:27306084
- P3h1: ISO from ClinVar PMID:25741868
- Pacs1: ISO from ClinVar PMID:28492532
- Pam: ISO from CTD PMID:19815072
- Pdgfb: ISO from ClinVar PMID:25741868
- Pdgfra: ISO from ClinVar PMID:25741868
- Phip: ISO from ClinVar PMID:16199547
- Pik3cd: ISO from ClinVar PMID:25741868
- Pik3r2: ISO from ClinVar PMID:28492532
- Pitrm1: ISO from ClinVar PMID:25741868
- Plcg2: ISO from ClinVar PMID:25741868
- Plekhg5: ISO from ClinVar PMID:28492532
- Plod1: ISO from ClinVar PMID:28492532
- Pnkp (polynucleotide kinase 3'-phosphatase): ISO from ClinVar PMID:17576681
- Pnpo: ISO from ClinVar PMID:17216302
- Pnpt1: ISO from ClinVar PMID:24088041
- Pogz: ISO from ClinVar PMID:25741868
- Pole: ISO from ClinVar PMID:24033266
- Polg: ISO from ClinVar PMID:11431686
- Pomc: IEP PMID:28575455
- Pomt2: ISO from ClinVar PMID:28492532
- Ppm1d: ISO from ClinVar PMID:25741868
- Ppp2r5c: ISO from ClinVar PMID:25741868
- Prdm16: ISO from ClinVar PMID:24033266
- Prph2: ISO from ClinVar PMID:11139241
- Psmg2: ISO from ClinVar PMID:28492532
- Ptch1: ISO from ClinVar PMID:25741868
- Ptch2: ISO from ClinVar PMID:28492532
- Pten: ISO from ClinVar PMID:10866302
- Ptpn11: ISO from ClinVar PMID:24033266
- Pycr1: ISO from ClinVar PMID:25741868
- Rab11a: ISO from ClinVar PMID:25741868
- Rai1: ISO from CTD PMID:18285828
- Rapsn: ISO from ClinVar PMID:12651869
- Rb1: ISO from ClinVar PMID:25741868
- Recql: ISO from ClinVar PMID:25741868
- Reln (reelin): ISO from ClinVar PMID:25741868
- Ret (ret proto-oncogene): ISO from ClinVar PMID:25741868
- Rint1: ISO from ClinVar PMID:25741868
- Rpgrip1l: ISO from ClinVar PMID:28492532
- Ryr1 (ryanodine receptor 1): ISO from ClinVar PMID:25741868
- Ryr2: ISO from ClinVar PMID:23861362
- Samd9l: ISO from ClinVar PMID:28492532
- Sat1: ISO PMID:21152090
- Scn11a: ISO from ClinVar PMID:16199547
- Scn2a: ISO from ClinVar PMID:25741868
- Scn4a: ISO from ClinVar PMID:1310898
- Scn5a: ISO from ClinVar PMID:12106943
- Scn8a: ISO from ClinVar PMID:25741868
- Septin9: ISO from ClinVar PMID:16186812
- Serpina1: ISO from ClinVar PMID:10194472; ISO from CTD PMID:17659342
- Setd5: ISO from ClinVar PMID:25741868
- Shank1: ISO from CTD PMID:18272690
- Shank3: ISO from ClinVar PMID:25741868
- Slc20a2: ISO from ClinVar PMID:23334463
- Slc22a5: ISO from ClinVar PMID:15714519
- Slc2a1: ISO from ClinVar PMID:25741868
- Slc2a10: ISO from ClinVar PMID:17935213
- Slc39a13: ISO from ClinVar PMID:28492532
- Slc6a1: ISO from ClinVar PMID:22495306
- Slc6a3: ISO from CTD PMID:19120712
- Slc6a4: IMP PMID:18295409; ISO from OMIM; ISO from CTD PMID:18686203
- Slc6a4<m1Hubr>: IMP PMID:18295409
- Slc6a8: ISO from ClinVar PMID:16199547
- Slx4: ISO from ClinVar PMID:21240277
- Smad3: ISO from ClinVar PMID:25741868
- Smpd4: ISO from ClinVar PMID:25741868
- Sms: ISO PMID:21152090
- Sos2: ISO from ClinVar PMID:28492532
- Spata7 (spermatogenesis associated 7): ISO from ClinVar PMID:25741868
- Spink1: ISO from ClinVar PMID:10691414
- Spop: ISO from ClinVar PMID:25741868
- Sptbn1: ISO from ClinVar PMID:25741868
- Stat1: ISO from ClinVar PMID:28492532
- Stat4: ISO from ClinVar PMID:25741868
- Stk11: ISO from ClinVar PMID:24033266
- Stt3b: ISO from ClinVar PMID:25741868
- Suclg2: ISO from ClinVar PMID:28492532
- Syne2: ISO from ClinVar PMID:28492532
- Synj1: ISO from ClinVar PMID:28492532
- Tafa2: ISO from CTD PMID:29339520
- Tapt1: ISO from ClinVar PMID:28492532
- Tbc1d24: ISO from ClinVar PMID:24033266
- Tbk1: ISO from ClinVar PMID:25700176
- Tbx1: ISO from ClinVar PMID:28492532
- Tcap: ISO from ClinVar PMID:16911908
- Tert: ISO from ClinVar PMID:28492532
- Tg: ISO from CTD PMID:30373627
- Tgfbr1: ISO from ClinVar PMID:25741868
- Tgfbr2: ISO from ClinVar PMID:21270064
- Tlk2: ISO from ClinVar PMID:25741868
- Tln1: ISO from ClinVar PMID:25741868
- Tmc1: ISO from ClinVar PMID:24033266
- Tmem126b: ISO from ClinVar PMID:25741868
- Tmem127: ISO from ClinVar PMID:20154675
- Tnf: ISO from CTD PMID:20194079
- Tnfrsf1a: ISO from ClinVar PMID:28492532
- Tph2 (tryptophan hydroxylase 2): ameliorates, ISO PMID:28342337 | severity, ISO PMID:19361870 | treatment, IMP PMID:21182901
- Traf3: ISO from ClinVar PMID:28492532
- Trio: ISO from ClinVar PMID:10652265
- Trpm3: ISO from ClinVar PMID:25741868
- Trpv4: ISO from ClinVar PMID:25741868
- Ttbk1: ISO from ClinVar PMID:25741868
- Tubb4a (tubulin, beta 4A class IVa): ISO from ClinVar PMID:22791712
- Tubb5: ISO from ClinVar PMID:25741868
- Ucn: ISO from CTD PMID:16488545
- Unc80: ISO from ClinVar PMID:28492532
- Ung: ISO from ClinVar PMID:17029639
- Ush2a (usherin): ISO from ClinVar PMID:10729113
- Vav1: ISO from ClinVar PMID:25741868
- Vps13b: ISO from ClinVar PMID:28492532
- Vrk1: ISO from ClinVar PMID:18414213
- Wac: ISO from ClinVar PMID:25741868
- Wdr45 (WD repeat domain 45): ISO from ClinVar PMID:23176820
- Wrn: ISO from ClinVar PMID:25741868
- Wwox: ISO from ClinVar PMID:28492532
- Yars2: ISO from ClinVar PMID:25741868
- Zbtb20: ISO from ClinVar PMID:25741868
- Zfp469: ISO from ClinVar PMID:28492532
- Zfp521 (zinc finger protein 521): ISO from ClinVar PMID:25741868

Genes annotated directly: ISO from ClinVar (52):
- Aff2 (ALF transcription elongation factor 2)
- Agk (acylglycerol kinase)
- Ago2 (argonaute RISC catalytic component 2)
- Ank3 (ankyrin 3)
- Ap1s2 (adaptor related protein complex 1 subunit sigma 2)
- Ash1l (ASH1 like histone lysine methyltransferase)
- Atp2b1 (ATPase plasma membrane Ca2+ transporting 1)
- B4galnt1 (beta-1,4-N-acetyl-galactosaminyl transferase 1)
- Bcl11a (BCL11 transcription factor A)
- Brpf1 (bromodomain and PHD finger containing, 1)
- Cog4 (component of oligomeric golgi complex 4)
- Coq8b (coenzyme Q8B)
- Csnk2b (casein kinase 2 beta)
- Ctcf (CCCTC-binding factor)
- Ddhd1 (DDHD domain containing 1)
- Dlg3 (discs large MAGUK scaffold protein 3)
- Eef2 (eukaryotic translation elongation factor 2)
- Foxp1 (forkhead box P1)
- Gabra6 (gamma-aminobutyric acid type A receptor subunit alpha6)
- Galnt2 (polypeptide N-acetylgalactosaminyltransferase 2)
- Gfap (glial fibrillary acidic protein)
- Hecw2 (HECT, C2 and WW domain containing E3 ubiquitin protein ligase 2)
- Hnrnpu (heterogeneous nuclear ribonucleoprotein U)
- Las1l (LAS1-like, ribosome biogenesis factor)
- Lrpprc (leucine-rich pentatricopeptide repeat containing)
- Mast1 (microtubule associated serine/threonine kinase 1)
- Mfn1 (mitofusin 1)
- mt-Cytb (cytochrome b, mitochondrial)
- mt-Nd4 (NADH dehydrogenase 4, mitochondrial)
- Myo3a (myosin IIIA)
- Nfia (nuclear factor I/A)
- Nprl3 (NPR3-like, GATOR1 complex subunit)
- Nrxn3 (neurexin 3)
- Ophn1 (oligophrenin 1)
- Oxa1l (OXA1L mitochondrial inner membrane insertase)
- Pnpla3 (patatin like domain 3, 1-acylglycerol-3-phosphate O-acyltransferase)
- Prkg1 (protein kinase cGMP-dependent 1)
- Puf60 (poly-U binding splicing factor 60)
- Sema6b (semaphorin 6B)
- Sirt5 (sirtuin 5)
- Slc6a2 (solute carrier family 6 member 2)
- Stag1 (STAG1 cohesin complex component)
- Syne4 (spectrin repeat containing nuclear envelope family member 4)
- Tanc2 (tetratricopeptide repeat, ankyrin repeat and coiled-coil containing 2)
- Tcf20 (transcription factor 20)
- Tcf4 (transcription factor 4)
- Triobp (TRIO and F-actin binding protein)
- Trrap (transformation/transcription domain-associated protein)
- Unc13a (unc-13 homolog A)
- Wasf1 (WASP family member 1)
- Wdr81 (WD repeat domain 81)
- Zbtb18 (zinc finger and BTB domain containing 18)

Shown not to apply (1):
- Gdnf : no association, ISO PMID:24324616

Further genes annotated to more specific terms (46):
Npsr1, Il2, Grin2a, Pdia3, Gnb3, Hspa5, Ngf, Maoa, Cat, Mbl2, Fkbp5, Casp12, Cntnap2, Htr2a, Dbh, Casp9, Wfs1, Oprd1, Vcp, Ache, Cyb561, Gnas, Adora1, Zfp462, Slitrk5,
Bax, Nr3c1, Cnr2, Sigmar1, Atad3a, Casq2, Hoxb8, Drd4, Abcb1a, Hras, Bcl2, Htr1d, Comt, Slc25a42, Cckbr, mt-Nd2, Nppb, Mdm2, Ins2, Gper1, Prl

Disease: anxiety disorder
A cognitive disorder that involves an excessive, irrational dread of everyday situations.
Identifier: DOID:2030
Synonyms: anxiety; anxiety disorders; anxiety neuroses; anxiety state; neurotic anxiety state
Parent terms: is a cognitive disorder
Child terms with annotated genes: separation anxiety disorder (2); obsessive-compulsive disorder (13); neurocirculatory asthenia (15); generalized anxiety disorder (4); post-traumatic stress disorder (22); phobic disorder (6); panic disorder (17); acute stress disorder (25)
